ATP-dependent H3-H4 histone complex chaperone activity
Nakaseomyces glabratus CBS 138, Gene Ontology annotations

A histone chaperone that carries a H3-H4 histone complex, driven by ATP hydrolysis.

Identifier: GO:0140665
Synonyms: H3-H4 dimer loading activity; histone H3-H4 dimer loading activity
Parent terms: is a H3-H4 histone complex chaperone activity; is a ATP-dependent histone chaperone activity
Aspect: molecular function
Evidence codes: IEA electronic annotation

Genes annotated directly (1):
- CAGL0G00528g: enables, IEA
